# negative regulation of antigen processing and presentation

Organism: Homo sapiens
Source: miEAA, miRPathDB GO Biological process mature

microRNAs (3):
- hsa-miR-155-5p
- hsa-miR-301a-5p
- hsa-miR-3191-5p
